CI Man-6-P receptor (IGF2R)
Therapeutic Target Database, clinical trial target

Gene: IGF2R
Synonyms: MPRI; MPR 300; M6PR; M6P/IGF2R; M6P/IGF2 receptor; Insulinlike growth factor II receptor; Insulinlike growth factor 2 receptor; Insulin-like growth factor II receptor; Insulin-like growth factor 2 receptor; IGFII receptor; IGF-II receptor; Cationindependent mannose6phosphate receptor; Cation-independent mannose-6-phosphate receptor; CIMPR; CI-MPR; CD222; 300 kDa mannose 6phosphate receptor; 300 kDa mannose 6-phosphate receptor
Class: Mannose 6-phosphate receptor
Function: Lysosomal enzymes bearing phosphomannosyl residues bind specifically to mannose-6-phosphate receptors in the Golgi apparatus and the resulting receptor-ligand complex is transported to an acidic prelyosomal compartment where the low pH mediates the dissociation of the complex. This receptor also binds IGF2. Acts as a positive regulator of T-cell coactivation, by binding DPP4. Transport of phosphorylated lysosomal enzymes from the Golgi complex and the cell surface to lysosomes.

Drugs by highest clinical status
Phase 2: Juvidex (modulator)
Phase 1: PXS-25 (inhibitor)
Preclinical: EP-128504 (modulator)
